Organism: Rattus norvegicus
Source: Gene Ontology annotations
Aspect: biological process
Evidence codes: IBA biological aspect of ancestor; IEA electronic annotation; ISO sequence orthology

Genes annotated directly (4):
- Nsfl1c (NSFL1 cofactor): involved in, IBA; ISO
- Ranbp1l1 (RAN binding protein 1 like 1): acts upstream of or within, ISO
- Ubxn2b (UBX domain protein 2B): involved in, IBA; IEA; ISO
- Ranbp1 (RAN binding protein 1): acts upstream of or within, ISO

GO term: positive regulation of mitotic centrosome separation
Any process that activates or increases the frequency, rate or extent of centrosome separation.
Identifier: GO:0046604
Synonyms: up regulation of mitotic centrosome separation; up-regulation of mitotic centrosome separation; upregulation of mitotic centrosome separation
Parent terms: is a regulation of mitotic centrosome separation; is a positive regulation of cell cycle process
Regulates: positively regulates mitotic centrosome separation
